# SNARE binding

Organism: Homo sapiens
Source: Gene Ontology annotations
Aspect: molecular function
Evidence codes: IBA biological aspect of ancestor; IDA direct assay; IEA electronic annotation; IPI physical interaction; ISS sequence or structural similarity; TAS traceable author statement

Binding to a SNARE (soluble N-ethylmaleimide-sensitive factor attached protein receptor) protein.

Genes annotated directly (20):
- GABARAPL2 (GABA type A receptor associated protein like 2): enables, ISS PMID:10747018
- VPS50 (VPS50 subunit of EARP/GARPII complex): enables, IDA PMID:25799061; IBA
- LRRK2 (leucine rich repeat kinase 2): enables, IPI with UniProtKB:P46460 (occurs in brain) PMID:21307259
- SEC24C (SEC24 homolog C, COPII component): enables, IPI with GOSR2 PMID:18843296; IPI with STX5 PMID:18843296; IBA; IEA
- BAIAP3 (BAI1 associated protein 3): enables, IDA PMID:28626000; IPI with VAMP4 PMID:28626000; IPI with VAMP3 PMID:28626000; IBA
- SNCA (synuclein alpha): enables, IDA PMID:20798282
- PICALM (phosphatidylinositol binding clathrin assembly protein): enables, IDA PMID:22118466; IBA
- STX7 (syntaxin 7): enables, IDA PMID:24550300; IBA
- SEC24D (SEC24 homolog D, COPII component): enables, IPI with GOSR2 PMID:18843296; IPI with STX5 PMID:18843296; IBA; IEA
- VAMP2 (vesicle associated membrane protein 2): enables, ISS
- STX17 (syntaxin 17): enables, IDA PMID:23217709; IBA; IEA
- SYT1 (synaptotagmin 1): enables, ISS (occurs in brain); IBA; IEA
- NBAS (NBAS subunit of NRZ tethering complex): enables, IDA PMID:19369418; IBA
- SNAPIN (SNAP associated protein): enables, IDA PMID:10195194; TAS PMID:10195194; IBA
- NSF (N-ethylmaleimide sensitive factor, vesicle fusing ATPase): enables, ISS (has input synaptobrevin 2-SNAP-25-syntaxin-1a complex; part of SNARE complex disassembly)
- VTI1B (vesicle transport through interaction with t-SNAREs 1B): enables, IDA PMID:24550300; IBA
- STXBP1 (syntaxin binding protein 1): enables, ISS; IEA
- SNAP29 (synaptosome associated protein 29): enables, IDA PMID:9852078
- CAPN10 (calpain 10): enables, ISS
- NAPA (NSF attachment protein alpha): enables, ISS (has input synaptobrevin 2-SNAP-25-syntaxin-1a complex; part of SNARE complex disassembly); IEA

Genes annotated directly: enables, IEA (6):
GRIK2, SNAP25, STXBP3, UVRAG, ANKRD27, KCNB1

Genes annotated directly: enables, IBA; IEA (13):
CPLX1, CPLX2, CPLX3, CPLX4, STX10, STX1A, STX4, STX6, SYT10, SYT11, SYT5, SYT7, SYT9

Genes annotated directly: enables, IBA (30):
- SEC24A (SEC24 homolog A, COPII component)
- STX19 (syntaxin 19)
- SYT4 (synaptotagmin 4)
- GOSR2 (golgi SNAP receptor complex member 2)
- STX5 (syntaxin 5)
- SYT6 (synaptotagmin 6)
- EXOC3 (exocyst complex component 3)
- SEC24B (SEC24 homolog B, COPII component)
- VTI1A (vesicle transport through interaction with t-SNAREs 1A)
- STX11 (syntaxin 11)
- SYT3 (synaptotagmin 3)
- STX12 (syntaxin 12)
- TNFAIP2 (TNF alpha induced protein 2)
- STX8 (syntaxin 8)
- SYT15 (synaptotagmin 15)
- EXOC3L4 (exocyst complex component 3 like 4)
- TSNARE1 (t-SNARE domain containing 1)
- STX3 (syntaxin 3)
- SYT8 (synaptotagmin 8)
- VAMP7 (vesicle associated membrane protein 7)
- SYT13 (synaptotagmin 13)
- SYT2 (synaptotagmin 2)
- SNAP91 (synaptosome associated protein 91)
- SYT12 (synaptotagmin 12)
- SYT15B (synaptotagmin 15B)
- SYT17 (synaptotagmin 17)
- STX2 (syntaxin 2)
- EXOC3L1 (exocyst complex component 3 like 1)
- STX1B (syntaxin 1B)
- STX16 (syntaxin 16)

Further genes annotated to more specific terms (29):
TMED9, BLOC1S6, PTPN2, STXBP4, SNPH, CACNA1A, SNAP23, VPS11, UNC13B, UNC13C, STXBP5L, VAMP8, RAB11A, STXBP5, ABL1, STXBP2, VAMP3, VPS18, UNC13A, VPS54, GOLGA2, SCFD1, DAPK1, TMED10, VPS52,
VAMP1, ABCA1, PRRT2, SNAP47

Identifier: GO:0000149
Synonyms: SNAP receptor binding
Parent terms: is a protein binding
Child terms with annotated genes: syntaxin binding (44)
